Factor: NFIC (nuclear factor I C)
Organism: Homo sapiens
Source: GTRD 20.06 (part 4 of 5)
Method: at least one ChIP-seq meta-cluster of the factor in the promoter, -1000 to +100 bp from the transcription start site

Bound genes, continued:
LOC124902629, LOC124902769, LOC124902923, LOC124903031, LOC124903037, LOC124903372, LOC124903398, LOC124903523, LOC124903567, LOC124903629, LOC124903931, LOC124903956, LOC124904039, LOC124904048, LOC124904072, LOC124904154, LOC124904478, LOC124904522, LOC124904546, LOC124904631, LOC124904671, LOC124904686, LOC124904695, LOC124904863, LOC124904890,
LOC124904983, LOC124905013, LOC124905119, LOC124905134, LOC124905716, LOC124906194, LOC124906209, LOC124906346, LOC124906712, LOC124907725, LOC124909425, LOC127814295, LOC158434, LOC284788, LOC340512, LOC388282, LOC389602, LOC391713, LOC730338, LOC93429, LOH12CR2, LONP1, LONP2, LONRF1, LOX,
LOXL1, LOXL1-AS1, LOXL2, LOXL2-AS1, LOXL4, LPA, LPAR6, LPCAT1, LPCAT3, LPGAT1-AS1, LPIN1, LPIN2, LPP, LPXN, LRATD2, LRBA, LRCH3, LRCH4, LRFN4, LRIF1, LRIG1, LRIG2, LRIG2-DT, LRIG3, LRIG3-DT,
LRMDA, LRP2BP, LRP3, LRP4-AS1, LRP6, LRPAP1, LRPPRC, LRR1, LRRC17, LRRC2, LRRC2-AS1, LRRC20, LRRC27, LRRC28, LRRC31, LRRC34, LRRC37A11P, LRRC37A3, LRRC37A5P, LRRC37A6P, LRRC40, LRRC41, LRRC42, LRRC45, LRRC46,
LRRC47, LRRC49, LRRC52, LRRC56, LRRC57, LRRC58, LRRC59, LRRC61, LRRC63, LRRC7, LRRC71, LRRC74B, LRRC75B, LRRC8A, LRRC8D, LRRC8E, LRRFIP1, LRRFIP2, LRRIQ3, LRRK1, LRRN4, LRSAM1, LSAMP, LSG1, LSM1,
LSM10, LSM11, LSM14A, LSM14B, LSM5, LSM7, LSM8, LSP1, LSR, LTAP1, LTB4R2, LTBP1, LTBP3, LTBP4, LTBR, LTF, LTK, LTO1, LUARIS, LUC7L, LUC7L2, LUCAT1, LURAP1, LURAP1L, LURAP1L-AS1,
LY6G5C, LY6K, LY6S-AS1, LY86, LY86-AS1, LY9, LYL1, LYN, LYNX1, LYPD1, LYPD5, LYPLA2, LYPLAL1, LYPLAL1-DT, LYRM1, LYRM2, LYRM4, LYRM9, LYSET, LYSMD1, LYSMD3, LYSMD4, LYST, LYZ, LZIC,
LZTFL1, LZTR1, LZTS2, M1AP, M6PR, MAB21L3, MAB21L4, MACC1, MACC1-OT1, MACF1, MACIR, MACO1, MACROD1, MAD1L1, MAD2L1, MAD2L1BP, MAD2L2, MADCAM1, MADD, MAEA, MAF, MAF1, MAFA, MAFF, MAFG,
MAFK, MAG, MAGED2, MAGEF1, MAGI2-AS3, MAGI3, MAGOH, MAGOH-DT, MAGOHB, MAHAC, MAIP1, MAJIN, MAK16, MAL2, MALAT1, MALL, MALRD1, MALSU1, MALT1, MAMDC2, MAML1, MAML3, MAN1A1, MAN1A2, MAN1C1,
MAN2A2, MAN2B1, MAN2B2, MAN2C1, MANBAL, MANEAL, MAP1A, MAP1B, MAP1LC3B, MAP1LC3B2, MAP1S, MAP2, MAP2K1, MAP2K2, MAP2K3, MAP2K6, MAP3K11, MAP3K12, MAP3K13, MAP3K14, MAP3K15, MAP3K20, MAP3K21, MAP3K3, MAP3K5,
MAP3K6, MAP3K7CL, MAP3K8, MAP4, MAP4K1, MAP4K2, MAP4K3-DT, MAP4K4, MAP4K5, MAPDA, MAPK1, MAPK10, MAPK11, MAPK13, MAPK14, MAPK1IP1L, MAPK3, MAPK6, MAPK6-DT, MAPK8, MAPK8IP3, MAPKAP1, MAPKAPK3, MAPKAPK5, MAPKAPK5-AS1,
MAPKBP1, MAPRE1, MAPT, MARCHF10, MARCHF2, MARCHF4, MARCHF5, MARCHF7, MARCHF8, MARCKS, MARCKSL1, MARF1, MARK1, MARK2, MARK2P4, MARK3, MARK4, MARS1, MARVELD1, MARVELD2, MARVELD3, MAS1, MASP1, MASTL, MAT2A,
MAT2B, MATCAP1, MATCAP2, MATN1-AS1, MATR3, MAU2, MAVS, MAX, MAZ, MB, MB21D2, MBD3L1, MBD4, MBD5, MBD6, MBIP, MBL1P, MBL2, MBLAC1, MBLAC2, MBNL1, MBNL1-AS1, MBNL2, MBNL3, MBOAT2,
MBOAT7, MBP, MBTD1, MBTPS1, MBTPS2, MC1R, MCAM, MCAT, MCC, MCCC1, MCCC2, MCEE, MCF2L, MCF2L2, MCFD2, MCIDAS, MCL1, MCM10, MCM2, MCM3AP, MCM4, MCM5, MCM7, MCM8, MCM8-AS1,
MCMBP, MCOLN1, MCOLN3, MCPH1, MCRIP2, MCRS1, MCTP1, MCTS2, MDC1, MDFI, MDH1, MDH2, MDM2, MDM4, MDN1, ME1, ME2, MEA1, MEAK7, MECOM, MED12L, MED13, MED13L, MED15, MED16,
MED18, MED20, MED21, MED22, MED23, MED24, MED25, MED26, MED27, MED28, MED28-DT, MED4, MED6, MED7, MED8, MED9, MEF2A, MEF2C, MEF2C-AS1, MEF2D, MEGF6, MEI1, MEIS1, MEIS2, MELK,
MEMO1, MEOX1, MEP1A, MEPCE, MESP1, MET, METAP1D, METAP2, Metazoa_SRP, METRN, METRNL, METTL1, METTL13, METTL14, METTL14-DT, METTL15, METTL18, METTL25, METTL25B, METTL26, METTL2A, METTL2B, METTL3, METTL4, METTL5,
METTL6, METTL8, MEX3A, MEX3C, MEX3D, MFAP2, MFAP3, MFAP4, MFF, MFF-DT, MFGE8, MFHAS1, MFN1, MFN2, MFSD1, MFSD11, MFSD2A, MFSD6, MFSD8, MGA, MGAT1, MGAT4A, MGAT4B, MGAT5, MGAT5B,
MGC16275, MGLL, MGP, MGRN1, MGST1, MGST2, MGST3, MIA2, MIA3, MIAT, MIATNB, MIB2, MICA-AS1, MICAL1, MICAL2, MICAL3, MICALL2, MICOS10-DT, MICOS13, MICU1, MID1IP1, MIDEAS, MIDN, MIEF1, MIEN1,
MIER1, MIER3, MIGA1, MIIP, MILIP, MIMS1, MINCR, MINDY1, MINDY2, MINDY2-DT, MINPP1, MIOX, MIPEP, MIPEPP3, MIR100HG, MIR1207, MIR1225, MIR1245B, MIR1251, MIR128-1, MIR1284, MIR1288, MIR1302-3, MIR1302-8, MIR130AHG,
MIR138-1, MIR141, MIR142HG, MIR153-1, MIR1538, MIR155HG, MIR15B, MIR16-2, MIR190B, MIR1915, MIR1915HG, MIR194-2HG, MIR196A1, MIR199A1, MIR199A2, MIR223HG, MIR22HG, MIR23A, MIR27A, MIR300, MIR302D, MIR30A, MIR3131, MIR3142HG, MIR3165,
MIR3178, MIR3180-4, MIR3180-5, MIR3188, MIR3189, MIR3190, MIR31HG, MIR320A, MIR3613, MIR3662, MIR367, MIR3681HG, MIR375, MIR378D2HG, MIR3912, MIR3913-1, MIR3926-2, MIR3928, MIR3934, MIR3936, MIR3944, MIR3945HG, MIR3976HG, MIR3978, MIR4252,
MIR4258, MIR4259, MIR4276, MIR4279, MIR4289, MIR4317, MIR4422HG, MIR4425, MIR4429, MIR4434, MIR4435-2HG, MIR4437, MIR4439, MIR4470, MIR4492, MIR4493, MIR4512, MIR4515, MIR4519, MIR4530, MIR4638, MIR4645, MIR4669, MIR4674, MIR4690,
MIR4706, MIR4715, MIR4727, MIR4729, MIR4734, MIR4736, MIR4766, MIR4776-2, MIR4795, MIR4796, MIR4801, MIR5087, MIR5089, MIR5091, MIR5093, MIR5188, MIR5194, MIR5197, MIR548AC, MIR548AL, MIR548AU, MIR548H2, MIR548H3, MIR548K, MIR549A,
MIR5585, MIR5589, MIR5684, MIR5696, MIR5700, MIR5702, MIR5707, MIR574, MIR584, MIR6068, MIR6077, MIR6081, MIR6083, MIR6133, MIR620, MIR6509, MIR6775, MIR6781, MIR6782, MIR6797, MIR6813, MIR6821, MIR6871, MIR6888, MIR6892,
MIR7-3, MIR7-3HG, MIR7111, MIR7155, MIR759, MIR762, MIR762HG, MIR7849, MIR924HG, MIR99AHG, MIRLET7A2, MIRLET7I, MIRLET7IHG, MIS12, MIS18A, MIS18BP1, MISP, MITD1, MIX23, MKI67, MKKS, MKLN1, MKLN1-AS, MKNK2, MKRN1,
MKRN2, MKRN3, MKS1, MLEC, MLH1, MLLT3, MLLT6, MLPH, MLST8, MLX, MLXIPL, MLYCD, MMAB, MME, MMEL1, MMP16, MMP17, MMP2, MMRN2, MMS19, MMUT, MNAT1, MND1, MNDA, MNMIP1,
MNS1, MNT, MOB3A, MOCS3, MOGAT1, MOGAT3, MOGS, MOK, MORC2, MORC2-AS1, MORC3, MORF4L1, MORF4L2, MORN1, MOSMO, MOSPD2, MOV10, MOV10L1, MPC2, MPDU1, MPDU1-AS1, MPDZ, MPHOSPH10, MPHOSPH6, MPHOSPH9,
MPIG6B, MPLKIP, MPND, MPO, MPP1, MPP2, MPP3, MPP4, MPPE1, MPPED2, MPRIP, MPV17L2, MPZL2, MPZL3, MRAS, MRFAP1, MRFAP1L1, MRFAP1L2, MRGBP, MRGPRF, MRM1, MRM2, MRM3, MRO, MROCKI,
MROH8, MRPL1, MRPL10, MRPL11, MRPL13, MRPL15, MRPL16, MRPL17, MRPL2, MRPL20, MRPL21, MRPL22, MRPL24, MRPL27, MRPL28, MRPL3, MRPL30, MRPL33, MRPL34, MRPL35, MRPL37, MRPL38, MRPL39, MRPL40, MRPL41,
MRPL44, MRPL45, MRPL46, MRPL47, MRPL48, MRPL50, MRPL51, MRPL53, MRPL54, MRPL55, MRPL57, MRPL58, MRPL9, MRPS10, MRPS11, MRPS15, MRPS15P1, MRPS17, MRPS18A, MRPS18B, MRPS18C, MRPS21, MRPS22, MRPS23, MRPS25,
MRPS27, MRPS31, MRPS31P5, MRPS33, MRPS35, MRPS5, MRPS6, MRPS7, MRPS9-AS1, MRRF, MRTFA, MRTO4, MS4A1, MS4A14, MS4A6A, MS4A7, MSANTD2, MSANTD2-AS1, MSANTD3, MSC, MSC-AS1, MSGN1, MSH5, MSH5-SAPCD1, MSH6,
MSI2, MSL1, MSL2, MSL3, MSLN, MSLNL, MSMP, MSN, MSRB1, MST1L, MSTO1, MT1X, MT2A, MT3, MTA1, MTA2, MTARC1, MTBP, MTCH2, MTCO3P2, MTCO3P47, MTCP1, MTCYBP42, MTDH, MTERF1,
MTERF3, MTERF4, MTF1, MTF2, MTFR1, MTFR2, MTG1, MTG2, MTHFD1, MTHFD1L, MTHFD2, MTHFD2L, MTHFR, MTIF2, MTLN, MTMR12, MTMR14, MTMR2, MTMR3, MTMR4, MTMR9, MTND2P17, MTO1, MTOR, MTPAP,
MTR, MTREX, MTRF1, MTRF1L, MTRFR, MTSS1, MTSS2, MTTP, MTUS1, MUC12, MUC12-AS1, MUC5AC, MUC5B, MUL1, MUS81, MUTYH, MVB12A, MVB12B, MVD, MVK, MVP, MX1, MXD1, MXD3, MXD4,
MYB, MYBBP1A, MYBPC1, MYBPC2, MYC, MYCBP2, MYCL, MYD88, MYDGF, MYEF2, MYEOV, MYG1, MYH10, MYH16, MYH9, MYL12-AS1, MYL12A, MYL12B, MYL4, MYL6, MYL6B, MYL6B-AS1, MYL9, MYLIP, MYLK3,
MYNN, MYO10, MYO15A, MYO15B, MYO16, MYO18A, MYO18B, MYO1A, MYO1B, MYO1C, MYO1E, MYO1G, MYO3B, MYO5B, MYO5C, MYO7A, MYO7B, MYO9A, MYO9B, MYOF, MYRFL, MYRIP, MYSM1, MZB1, MZF1,
MZT2A, N4BP1, N4BP2L1, N4BP2L2, NAA20, NAA35, NAA40, NAA50, NAA60, NAAA, NAALADL2, NAB1, NABP1, NABP2, NACA, NACA4P, NADK, NADK2, NADSYN1, NAGK, NAGLU, NAGPA, NAGPA-AS1, NALT1, NAMPT,
NANOS3, NANS, NAP1L4, NAP1L5, NAPA, NAPEPLD, NAPRT, NAPSB, NARF, NARS1, NAT1, NAT10, NAT2, NAT8, NAT9, NATD1, NAV1, NAV2, NAV2-AS4, NAXD, NAXE, NBAS, NBEA, NBEAL1, NBN,
NBPF1, NBPF15, NBPF25P, NCAM1, NCAM1-AS2, NCAPD2, NCAPD2P1, NCAPD3, NCAPG, NCAPG2, NCAPH2, NCBP2, NCBP2AS2, NCBP3, NCDN, NCF2, NCF4, NCK1, NCOA1, NCOA2, NCOA3, NCOA4, NCOA5, NCOA6, NCOA7,
NCOA7-AS1, NCOR1, NCOR2, NCS1, NDC1, NDC80, NDE1, NDEL1, NDOR1, NDRG1, NDRG2, NDRG3, NDST1, NDST2, NDST3, NDUFA10, NDUFA11, NDUFA12, NDUFA13, NDUFA2, NDUFA5, NDUFA5P3, NDUFA6, NDUFA6-DT, NDUFA7,
NDUFA9, NDUFAB1, NDUFAF1, NDUFAF3, NDUFAF5, NDUFAF6, NDUFAF7, NDUFAF8, NDUFB10, NDUFB3, NDUFB5, NDUFB6, NDUFB7, NDUFB9, NDUFC1, NDUFC2, NDUFC2-KCTD14, NDUFS2, NDUFS3, NDUFS4, NDUFS7, NDUFS8, NDUFV1, NDUFV1-DT, NDUFV2,
NDUFV2-AS1, NDUFV3, NEAT1, NECAB2, NECAB3, NECAP2, NECTIN4, NEDD4, NEDD4L, NEFM, NEK10, NEK3, NEK5, NEK6, NEK7, NEK8, NEK9, NELFA, NELFB, NELFCD, NELFE, NEMF, NEMP2, NEMP2-DT, NEO1,
NEPRO-AS1, NET1, NEU1, NEURL2, NEUROD2, NEUROD4, NEUROG3, NEXN, NF1, NFAT5, NFATC1, NFATC2, NFATC3, NFATC4, NFE2, NFE2L1, NFE2L2, NFE2L3, NFIA, NFIA-AS1, NFIB, NFIB-AS1, NFIC, NFIL3, NFIX,
NFKB1, NFKB2, NFKBIA, NFKBID, NFKBIE, NFKBIL1, NFKBIZ, NFX1, NFXL1, NFYC, NGB, NGDN, NGEF, NGLY1, NHEJ1, NHERF2, NHLRC1, NHLRC4, NIBAN1, NIBAN2, NIBAN3, NICOL1, NIF3L1, NIFK, NIM1K,
NIN, NINJ1, NINJ2-AS1, NIPA1, NIPAL3, NIPSNAP1, NIPSNAP2, NISCH, NIT2, NKAIN1, NKAIN4, NKAP, NKAPP1, NKD1, NKD2, NKIRAS1, NKIRAS2, NKTR, NKX6-3, NLE1, NLK, NLN, NLRC4, NLRP1, NLRX1,
NMB, NMD3, NME1, NME1-NME2, NME2, NME6, NMI, NMNAT1, NMNAT2, NMRAL1, NMRK1, NMT1, NMT2, NMU, NNMT, NOA1, NOAZFP, NOB1, NOC3L, NOC4L, NOCT, NOD2, NOL10, NOL11, NOL12,
NOL3, NOL4, NOL4L, NOL6, NOL7, NOL8, NOL9, NOLC1, NOM1, NOP10, NOP14, NOP16, NOP2, NOP53, NOP56, NOP58, NOP9, NORAD, NOS3, NOSIP, NOTCH1, NOTCH2NLA, NOXA1, NOXO1, NPAS2,
NPAS3, NPAT, NPC1, NPC1L1, NPC2, NPDC1, NPEPPS, NPHP1, NPL, NPLOC4, NPM1, NPM3, NPPA-AS1, NPPB, NPRL3, NPTN, NPW, NPY1R, NQO2, NQO2-AS1, NR0B2, NR1D1, NR1D2, NR1H2, NR1H3,
NR1H4, NR1I3, NR2C1, NR2C2, NR2C2AP, NR2E3, NR2F1, NR2F1-AS1, NR2F2, NR2F6, NR3C1, NR3C2, NR4A2, NR4A3, NR5A1, NR6A1, NRAS, NRBP1, NRBP2, NRCAM, NRDE2, NREP, NREP-AS1, NRG1, NRG4,
NRIP1, NRIP2, NRIP3, NRL, NRN1L, NRP1, NRP2, NRSN2, NRXN3, NSA2, NSD2, NSFL1C, NSL1, NSMAF, NSMCE1, NSMCE1-DT, NSMCE2, NSMCE3, NSMF, NSRP1, NSUN2, NSUN3, NSUN4, NSUN5, NSUN6,
NT5C, NT5C2, NT5C3B, NT5DC2, NT5DC3, NT5DC4, NT5E, NTAN1, NTHL1, NTMT1, NTN4, NTRAS, NTRK1, NUAK1, NUB1, NUBP1, NUBP2, NUBPL, NUCKS1, NUDC, NUDCD1, NUDCD2, NUDCD3, NUDT1, NUDT13,
NUDT15, NUDT16, NUDT16-DT, NUDT16L1, NUDT3, NUDT4, NUDT7, NUDT8, NUDT9, NUF2, NUFIP1, NUFIP2, NUMA1, NUMA1-AS1, NUP107, NUP133, NUP153, NUP155, NUP188, NUP205, NUP214, NUP37, NUP42, NUP43, NUP54,
NUP62, NUP85, NUP93, NUPR1, NUS1, NUSAP1, NUTF2, NUTM1, NUTM2A-AS1, NVL, NWD1, NXF1, NXN, NXT1, NXT2, NYX, OARD1, OAZ1, OAZ2, OAZ3, OBSCN-AS1, OBSL1, OCEL1, OCIAD1, OCRL,
ODAD1, ODAD3, ODAD4, ODAPH, ODC1, ODF1, OGA, OGDH, OGDHL, OGFOD2, OGFOD3, OGG1, OGN, OGT, OIP5, OIP5-AS1, OLA1, OLFM1, OLFML3, OMA1, OMD, OPA1, OPA3, OPN3, OPRL1,
OR13C2, OR2F2, OR51B5, OR55B1P, ORAI3, ORC1, ORC2, ORC3, ORC4, ORC5, ORMDL1, ORMDL3, OS9, OSBP2, OSBPL10, OSBPL1A, OSBPL5, OSBPL6, OSBPL7, OSBPL8, OSER1, OSER1-DT, OSGEP, OSGIN1, OSGIN2,
OSMR, OSR2, OST4, OSTC, OSTM1, OTOA, OTOG, OTUB1, OTUB2, OTUD1, OTUD3, OTUD5, OTUD6B, OTUD6B-AS1, OTUD7B, OTULIN, OTULIN-DT, OTULINL, OVOL1, OVOL1-AS1, OVOL2, OVOS2P, OXA1L, OXA1L-DT, OXCT1,
OXLD1, OXNAD1, OXR1, OXSM, OXSR1, OXTR, P2RX6, P2RX7, P2RY11, P2RY12, P2RY8, P3H2, P3H4, P4HA1, P4HA2, P4HA3, P4HB, PA2G4, PABPC1, PABPC4, PABPC4L, PABPN1, PACC1, PACS1, PACSIN1,
PACSIN2, PADI1, PADI4, PAFAH1B2, PAFAH1B3, PAFAH2, PAG1, PAH, PAICS, PAIP1, PAIP2, PAIP2B, PAK1, PAK4, PAK6-AS1, PALB2, PALD1, PALLD, PALM2AKAP2-AS1, PALM3, PALMD, PALS1, PALS2, PAM, PAM16,
PAMR1, PAN2, PANK1, PANK2, PANK3, PANO1, PAPLN, PAPOLA, PAPOLG, PAQR7, PARAIL, PARD6B, PARG, PARGP1, PARK7, PARL, PARM1, PARN, PARP1, PARP12, PARP16, PARP2, PARP3, PARP4, PARPBP,
PART1, PARVA, PARVB, PASK, PATL2, PATZ1, PAXBP1, PAXIP1, PAXIP1-DT, PBK, PBLD, PBX1, PBX1-AS1, PBX2, PBX3, PBX4, PBXIP1, PCAT19, PCAT7, PCBD2, PCBP1, PCBP1-AS1, PCBP2, PCBP3, PCBP4,
PCCA, PCCB, PCDH1, PCDH18, PCDHGB7, PCDHGC3, PCDHGC5, PCED1A, PCED1B-AS1, PCF11, PCGF2, PCGF3, PCGF3-AS1, PCGF5, PCID2, PCIF1, PCK1, PCK2, PCLAF, PCM1, PCMTD1, PCNP, PCNT, PCNX4, PCSK1,
PCSK7, PCTP, PCYT1A, PCYT2, PDCD1, PDCD11, PDCD1LG2, PDCD2L, PDCD6, PDCD6IP, PDE11A, PDE2A, PDE3B, PDE4A, PDE4B, PDE4C, PDE4D, PDE6B, PDE6D, PDE7A, PDE8A, PDE9A, PDF, PDGFA, PDGFB,
PDGFC, PDGFRB, PDHB, PDHX, PDIA3, PDIA4, PDIA5, PDK1, PDK2, PDK3, PDK4, PDLIM1, PDLIM2, PDLIM4, PDLIM7, PDP1, PDP2, PDPR, PDPR2P, PDS5A, PDS5B, PDSS2, PDXDC1, PDXDC2P, PDXDC2P-NPIPB14P,
PDXK, PDZD2, PDZD7, PDZK1, PDZPH1P, PDZRN3, PDZRN4, PEA15, PEAK1, PEAR1, PEBP1, PECAM1, PECR, PEDS1, PEDS1-UBE2V1, PEG10, PELI1, PELO, PELO-AS1, PELP1, PEMT, PEPD, PER1, PER2, PER3,
PERM1, PES1, PET117, PEX1, PEX10, PEX11G, PEX12, PEX13, PEX16, PEX19, PEX3, PEX5L, PEX6, PFDN1, PFDN4, PFDN6, PFKL, PFKM, PFN1, PFN2, PFN4, PGAM5, PGAP1, PGAP3, PGAP6,
PGBD2, PGBD4, PGC, PGD, PGF, PGK1, PGLYRP2, PGM1, PGM2, PGM2L1, PGM3, PGP, PGRMC2, PGS1, PHACTR1, PHACTR2, PHACTR4, PHAF1, PHB1, PHB2, PHC2, PHC3, PHETA1, PHEX-AS1, PHF1,
PHF12, PHF19, PHF20, PHF21A, PHF23, PHF24, PHF3, PHF5A, PHF7, PHIP, PHKB, PHKG1, PHKG2, PHLDA1, PHLDB1, PHLPP1, PHRF1, PHTF2, PHYH, PHYHD1, PHYHIP, PI16, PI3, PI4K2B, PI4KA,
PI4KAP1, PICALM, PICART1, PIDD1, PIEZO1, PIGA, PIGB, PIGBOS1, PIGC, PIGF, PIGG, PIGK, PIGL, PIGM, PIGN, PIGQ, PIGS, PIGT, PIGX, PIGZ, PIK3AP1, PIK3C2A, PIK3C2G, PIK3C3, PIK3CD-AS1,
PIK3CG, PIK3IP1, PIK3R1, PIK3R2, PIK3R3, PIK3R4, PIK3R5, PIKFYVE, PILRA, PIM1, PIM3, PINK1, PINX1, PIP4K2B, PIP4K2C, PIP4P1, PIP4P2, PIPOX, PIRAT1, PISD, PITHD1, PITPNA, PITPNC1, PITPNM1, PITPNM2,
PITX1, PITX3, PIWIL2, PIWIL4, PJA2, PJVK, PKD1, PKD1-AS1, PKD1L2, PKD1P6, PKDCC, PKHD1L1, PKLR, PKM, PKN1, PKN2, PKNOX1, PKNOX2, PKNOX2-DT, PKP2, PKP4, PLA2G12A, PLA2G3, PLA2G4B, PLA2G4C,
PLA2G4D, PLA2G4E-AS1, PLA2G6, PLAA, PLAAT1, PLAC8, PLAC9, PLAG1, PLAGL2, PLAT, PLAU, PLAUR, PLBD1, PLBD2, PLCB2, PLCD1, PLCE1, PLCG1, PLCH1, PLCH2, PLCXD1, PLCXD2, PLD1, PLD2, PLD3,
PLD6, PLEC, PLEK, PLEK2, PLEKHA2, PLEKHA3, PLEKHA7, PLEKHA8, PLEKHB2, PLEKHD1, PLEKHF2, PLEKHG1, PLEKHG2, PLEKHG3, PLEKHG4, PLEKHG4B, PLEKHG5, PLEKHG6, PLEKHG7, PLEKHH2, PLEKHH3, PLEKHJ1, PLEKHM1, PLEKHM3, PLEKHO1,
PLEKHO2, PLIN5, PLK1, PLK3, PLK4, PLLP, PLOD2, PLPBP, PLPP3, PLPP4, PLPP6, PLPPR1, PLS1, PLS3, PLSCR1, PLSCR5, PLVAP, PLXDC1, PLXNA4, PLXNB1, PLXNB2, PLXNB3, PLXNC1, PLXND1, PMEL,
PMF1, PMF1-BGLAP, PMFBP1, PML, PMP22, PMPCA, PMPCB, PMS1, PMS2, PMS2CL, PMS2P4, PMVK, PNISR, PNKD, PNKP, PNLIPRP1, PNMA8C, PNMT, PNN, PNO1, PNOC, PNP, PNPLA1, PNPLA2, PNPLA6,
PNPLA7, PNPLA8, PNPO, PNRC1, PNRC2, POC5, PODXL, POFUT1, POFUT2, POFUT3, POFUT4, POGLUT1, POGZ, POLA2, POLD1, POLD3, POLD4, POLDIP2, POLDIP3, POLE, POLE2, POLE3, POLE4, POLE4P1, POLG,
POLG-DT, POLG2, POLK, POLL, POLM, POLR1A, POLR1B, POLR1C, POLR1F, POLR1G, POLR1H, POLR1HASP, POLR2B, POLR2C, POLR2D, POLR2E, POLR2G, POLR2H, POLR2I, POLR2J, POLR2J4, POLR2K, POLR2L, POLR2LP1, POLR2M,
POLR3A, POLR3B, POLR3C, POLR3D, POLR3E, POLR3G, POLRMT, POM121, POM121C, POM121L2, POMGNT1, POMGNT2, POMP, POMT2, POMZP3, PON2, POP1, POP4, POP7, POPDC2, POR, POT1, POU2AF1, POU2F3, POU3F2,
POU6F1, POU6F2-AS1, PPA1, PPA2, PPAN, PPAN-P2RY11, PPARA, PPARD, PPAT, PPBPP2, PPCDC, PPEF1, PPFIA4, PPFIBP2, PPHLN1, PPIA, PPIAP83, PPIB, PPIE, PPIF, PPIG, PPIH, PPIL1, PPIL2, PPIL3,
PPIL4, PPIL6, PPIP5K2, PPL, PPM1A, PPM1B, PPM1D, PPM1F, PPM1H, PPM1J, PPM1K, PPM1K-DT, PPM1M, PPME1, PPP1CB, PPP1CC, PPP1R10, PPP1R11, PPP1R12A, PPP1R12B, PPP1R12C, PPP1R13L, PPP1R15A, PPP1R15B, PPP1R16A,
PPP1R18, PPP1R1B, PPP1R2, PPP1R37, PPP1R3C, PPP1R3D, PPP1R3F, PPP1R3G, PPP1R8, PPP1R9B, PPP2CB, PPP2R1A, PPP2R1B, PPP2R3A, PPP2R3B, PPP2R3C, PPP2R5A, PPP2R5B, PPP2R5C, PPP2R5E, PPP3CB, PPP3CB-AS1, PPP3CC, PPP3R1, PPP4C,
PPP4R1, PPP4R2, PPP4R3A, PPP4R3B, PPP4R3B-DT, PPP5C, PPP5D1P, PPP6R1, PPRC1, PPTC7, PPWD1, PQBP1, PRADX, PRAMEF9, PRANCR, PRAP1, PRC1, PRCD, PRCP, PRDM1, PRDM10, PRDM10-DT, PRDM11, PRDM15, PRDM2,
PRDM8, PRDX1, PRDX3, PRDX4, PRDX5, PRDX6, PREB, PRECSIT, PRELID3B, PREPL, PRG4, PRH1, PRH1-PRR4, PRICKLE1, PRICKLE2-AS3, PRIM2, PRIMPOL, PRKAA1, PRKAG1, PRKAG2, PRKAR1A, PRKAR1B, PRKAR2A, PRKAR2A-AS1, PRKCD,
PRKCE, PRKCH, PRKCI, PRKCSH, PRKD1, PRKD2, PRKD3, PRKD3-DT, PRKDC, PRKN, PRKRA, PRKRIP1, PRLR, PRMT1, PRMT2IP, PRMT3, PRMT5, PRMT5-DT, PRMT6, PRMT7, PRMT9, PRNP, PROCA1, PRODH2, PROM2,
PRORP, PROSER3, PROX2, PROZ, PRPF18, PRPF19, PRPF3, PRPF31, PRPF38A, PRPF4, PRPF40A, PRPF40B, PRPSAP1, PRPSAP2, PRR11, PRR12, PRR13, PRR14L, PRR15, PRR15L, PRR16, PRR27, PRR3, PRR4, PRR5,
PRR5L, PRR7, PRRC2A, PRRC2B, PRRC2C, PRRG2, PRRT2, PRRT3-AS1, PRRX1, PRSS1, PRSS12, PRSS2, PRSS23, PRSS27, PRSS55, PRTG, PRUNE2, PRXL2B, PRXL2C, PSAT1, PSCA, PSD3-AS1, PSD4, PSEN1, PSEN2,
PSIP1, PSMA1, PSMA2P3, PSMA3-AS1, PSMA6, PSMA7, PSMB1, PSMB10, PSMB3, PSMB6, PSMB7, PSMB9, PSMC1, PSMC2, PSMC3, PSMC3P1, PSMC4, PSMC6, PSMD1, PSMD11, PSMD13, PSMD14, PSMD14-DT, PSMD3, PSMD5,
PSMD6, PSMD7, PSMD7-DT, PSME2, PSME2P3, PSME3, PSME3IP1, PSMF1, PSMG2, PSMG3, PSMG3-AS1, PSMG4, PSORS1C1, PSORS1C2, PSPH, PSTK, PTBP1, PTBP3, PTCD1, PTCD2, PTCH1, PTCH2, PTDSS1, PTDSS2, PTEN,
PTER, PTGDS, PTGER2, PTGES2, PTGES2-DT, PTGES3, PTGFR, PTGFRN, PTGS2, PTK2, PTK2B, PTK7, PTMA, PTMS, PTOV1, PTOV1-AS1, PTP4A1, PTP4A2, PTP4A3, PTPA, PTPDC1, PTPN11, PTPN12, PTPN18, PTPN2,
PTPN21, PTPN22, PTPN4, PTPN6, PTPN7, PTPN9, PTPRE, PTPRF, PTPRG, PTPRH, PTPRK, PTPRO, PTPRS, PTPRU, PTRH1, PTRH2, PTS, PUF60, PUM1, PUM2, PUM3, PURB, PUS10, PUS3, PVALB,
PVT1, PWWP2A, PWWP3A, PXDC1, PXDN, PXMP2, PXN, PXN-AS1, PXT1, PXYLP1, PYCR2, PYGB, PYGL, PYGO2, PYM1, PYROXD1, PYROXD2, PYURF, QARS1, QDPR, QKI, QPCTL, QRICH1, QSER1, QSOX2,
QTMAN, QTRT1, R3HCC1, R3HDM1, R3HDM2, R3HDM2-DT, R3HDML-AS1, RAB11A, RAB11FIP1, RAB11FIP3, RAB11FIP5, RAB14, RAB17, RAB17-DT, RAB18, RAB1A, RAB20, RAB26, RAB27A, RAB28, RAB29, RAB2B, RAB30, RAB31, RAB33B,
RAB33B-AS1, RAB35, RAB35-AS1, RAB37, RAB38, RAB3C, RAB3GAP1, RAB3GAP2, RAB3IL1, RAB40A, RAB40C, RAB42, RAB4B, RAB5A, RAB5IF, RAB6A, RAB7A, RAB7B, RAB8A, RABEP2, RABGAP1L, RABGEF1, RABGGTA, RABGGTB, RABIF,
RABL2B, RAC2, RACGAP1, RAD17, RAD18, RAD21L1, RAD23A, RAD23B, RAD50, RAD51AP1, RAD51B, RAD51C, RAD51D, RAD52, RAD54B, RAD54L, RAD9A, RAD9B, RAE1, RAET1E, RAET1E-AS1, RAET1G, RAET1K, RAET1L, RAF1,
RAG1, RAI1, RAI14, RALA, RALB, RALGAPA1, RALGAPA2, RALGPS1, RAMAC, RANBP1, RANBP10, RANBP2, RANBP6, RANBP9, RAP1B, RAP1GAP, RAP2A, RAP2CP1, RAPGEF2, RAPGEF3, RAPGEF4, RAPGEF6, RAPGEFL1, RARA, RARB,
RARS1, RARS2, RASA1, RASA3, RASAL1, RASAL2, RASAL2-AS1, RASGEF1B, RASGRF1, RASGRP1, RASGRP3, RASGRP4, RASIP1, RASL10B, RASSF3, RASSF3-AS1, RASSF4, RASSF5, RASSF8, RASSF9, RB1, RB1-DT, RB1CC1, RBBP4, RBBP5,
RBBP6, RBBP7, RBBP8, RBBP8NL, RBBP8P2, RBBP9, RBCK1, RBFOX2, RBIS, RBKS, RBL1, RBL2, RBM11P1, RBM12, RBM14, RBM14-RBM4, RBM15, RBM15B, RBM17, RBM18, RBM19, RBM20, RBM22, RBM25, RBM26,
RBM26-AS1, RBM28, RBM3, RBM33, RBM33-DT, RBM34, RBM39, RBM42, RBM45, RBM47, RBM48, RBM4B, RBM5, RBM7, RBM8A, RBMS1, RBMS3, RBMS3-AS2, RBMS3-AS3, RBMX, RBP1, RBP2, RBPJ, RBSN, RC3H2,
RCAN1, RCBTB1, RCBTB2, RCC1, RCC2, RCCD1, RCL1, RCN1, RCN2, RCN3, RCOR1, RCOR2, RCOR3, RCSD1, RDH10, RDH10-AS1, RDH12, RDH13, RDUR, RDX, RECQL, RECQL4, RECQL5, REEP1, REEP4,
REEP5, REL, REL-DT, RELA, RELCH, RELN, REPIN1, REPIN1-AS1, REPS1, RER1, RERE, RESF1, RETNLB, RETREG2, REV1, REV3L, REX1BD, REXO2, REXO4, REXO5, RF02164, RFC1, RFC2, RFC3, RFC4,
RFC5, RFESD, RFFL, RFK, RFT1, RFWD3, RFX1, RFX2, RFX3, RFX4, RFX8, RFXANK, RGCC, RGL2, RGL4, RGMB, RGS10, RGS12, RGS14, RGS20, RGS22, RGS3, RGS5, RGS9, RHAG,
RHBDD1, RHBDD2, RHBDD3, RHBDF1, RHBDF2, RHBDL1, RHBDL2, RHCE, RHEX, RHNO1, RHOA, RHOB, RHOBTB2, RHOBTB3, RHOC, RHOF, RHOG, RHOH, RHOJ, RHOQ, RHOT2, RHOXF1P1, RHPN2, RIC8A, RIC8B,
RIDA, RIGI, RILP, RILPL2, RIMBP3, RIMOC1, RIMS1, RIMS2, RIMS3, RIN1, RIN2, RING1, RINL, RIOK1, RIOK2, RIOX1, RIOX2, RIPK1, RIPK2, RIPOR1, RIPOR2, RIPOR3, RIT1, RITA1, RLF,
RLIG1, RLIM, RMC1, RMDN2, RMDN3, RMI1, RMI2, RMND1, RMND5B, RMP24, RMP64, RN7SKP103, RN7SKP106, RN7SKP11, RN7SKP110, RN7SKP114, RN7SKP127, RN7SKP130, RN7SKP134, RN7SKP168, RN7SKP175, RN7SKP192, RN7SKP209, RN7SKP222, RN7SKP241,
RN7SKP253, RN7SKP34, RN7SKP4, RN7SKP82, RN7SL121P, RN7SL144P, RN7SL153P, RN7SL254P, RN7SL293P, RN7SL3, RN7SL30P, RN7SL346P, RN7SL369P, RN7SL371P, RN7SL387P, RN7SL38P, RN7SL408P, RN7SL418P, RN7SL41P, RN7SL454P, RN7SL473P, RN7SL521P, RN7SL531P, RN7SL592P, RN7SL605P,
RN7SL633P, RN7SL648P, RN7SL653P, RN7SL688P, RN7SL68P, RN7SL692P, RN7SL736P, RN7SL743P, RN7SL817P, RN7SL82P, RN7SL832P, RN7SL847P, RNA5S12, RNA5SP120, RNA5SP146, RNA5SP152, RNA5SP168, RNA5SP21, RNA5SP22, RNA5SP240, RNA5SP242, RNA5SP243, RNA5SP283, RNA5SP322, RNA5SP324,
RNA5SP349, RNA5SP357, RNA5SP362, RNA5SP408, RNA5SP409, RNA5SP443, RNA5SP493, RNA5SP528, RNA5SP531, RNA5SP89, RNA5SP94, RNA5SP95, RNA5SP96, RNASE11, RNASE4, RNASE6, RNASE7, RNASEH1, RNASEH1-DT, RNASEH2C, RNASEK, RNASEK-C17orf49, RNASET2, RND1, RND2,
RND3, RNF10, RNF111, RNF114, RNF115, RNF121, RNF123, RNF126, RNF128, RNF13, RNF138, RNF145, RNF146, RNF148, RNF149, RNF166, RNF168, RNF169, RNF175, RNF181, RNF182, RNF183, RNF185, RNF186, RNF187,
RNF19A, RNF19B, RNF212, RNF213, RNF216, RNF217, RNF217-AS1, RNF220, RNF223, RNF224, RNF225, RNF227, RNF24, RNF25, RNF26, RNF31, RNF32, RNF34, RNF38, RNF39, RNF40, RNF43, RNF7, RNFT2, RNH1,
RNMT, RNPC3, RNPC3-DT, RNPEP, RNPEPL1, RNPS1, RNU1-1, RNU1-103P, RNU1-108P, RNU1-19P, RNU1-38P, RNU1-78P, RNU11, RNU12, RNU2-17P, RNU2-2, RNU2-63P, RNU4-2, RNU4-38P, RNU4-41P, RNU4-75P, RNU4-83P, RNU4-9P, RNU4ATAC, RNU5A-1,
RNU5A-8P, RNU5B-1, RNU5B-4P, RNU5E-1, RNU5E-4P, RNU5E-6P, RNU5F-1, RNU5F-7P, RNU6-1006P, RNU6-1013P, RNU6-103P, RNU6-107P, RNU6-1106P, RNU6-1149P, RNU6-117P, RNU6-1201P, RNU6-1211P, RNU6-1216P, RNU6-1228P, RNU6-1236P, RNU6-1262P, RNU6-1281P, RNU6-1291P, RNU6-1301P, RNU6-1324P,
RNU6-169P, RNU6-188P, RNU6-2, RNU6-218P, RNU6-230P, RNU6-266P, RNU6-269P, RNU6-313P, RNU6-316P, RNU6-323P, RNU6-327P, RNU6-341P, RNU6-351P, RNU6-354P, RNU6-371P, RNU6-390P, RNU6-391P, RNU6-394P, RNU6-425P, RNU6-470P, RNU6-520P, RNU6-541P, RNU6-552P, RNU6-554P, RNU6-560P,
RNU6-563P, RNU6-599P, RNU6-59P, RNU6-620P, RNU6-638P, RNU6-645P, RNU6-678P, RNU6-681P, RNU6-728P, RNU6-780P, RNU6-797P, RNU6-8, RNU6-813P, RNU6-859P, RNU6-863P, RNU6-880P, RNU6-881P, RNU6-884P, RNU6-9, RNU6-920P, RNU6-951P, RNU6ATAC22P, RNU6ATAC32P, RNU7-1, RNU7-111P,
RNU7-13P, RNU7-195P, RNU7-200P, RNU7-27P, RNU7-35P, RNU7-55P, RNU7-60P, RNVU1-14, RNVU1-15, RNVU1-19, RNVU1-21, RNVU1-22, RNVU1-26, RNVU1-27, RNVU1-28, RNVU1-2A, RNVU1-31, RNVU1-34, RNVU1-4, RNVU1-6, RNVU1-7, RNY1, RNY1P11, RNY3, RNY3P11,
RNY3P16, RNY4, RNY4P10, RNY4P37, RO60, ROBO1, ROBO3, ROBO4, ROR1-AS1, RORA, RORA-AS1, RORC, RPA1, RPA2, RPA3, RPA4, RPAP2, RPF1, RPF2, RPGRIP1, RPGRIP1L, RPH3AL, RPIA, RPL10, RPL10A,
RPL10P7, RPL11, RPL12, RPL13, RPL13A, RPL13AP20, RPL13P8, RPL14P3, RPL15, RPL17, RPL17-C18orf32, RPL18A, RPL18AP7, RPL19, RPL21, RPL21P130, RPL21P18, RPL21P2, RPL21P42, RPL21P43, RPL21P48, RPL22, RPL23, RPL23A, RPL23AP18,
RPL23AP5, RPL23AP6, RPL23AP79, RPL23AP82, RPL23P11, RPL23P6, RPL24, RPL26, RPL26L1, RPL26L1-AS1, RPL26P8, RPL27A, RPL28, RPL29, RPL3, RPL30P12, RPL31, RPL32, RPL32P23, RPL32P3, RPL32P30, RPL35A, RPL35AP17, RPL36, RPL37
